Set: protein heterodimerization activity
Species: Homo sapiens
Database: Harmonizome dataset GO Molecular Function Annotations 2025
Description: Interacting selectively and non-covalently with a nonidentical protein to form a heterodimer. (Gene Ontology, GO_0046982)
Link: http://amigo.geneontology.org/amigo/term/GO:0046982
Set type: molecular function
Association: gene-molecular function associations from curated gene annotations
Measurement: association by literature curation

Genes (217):
ABCD2, ABCG1, ABCG4, ABCG5, ABCG8, ADCY8, ADD1, ADD2, ADRA1A, ADRA1B, ADRA2A, ADRA2C, ADRB1, AGTR1, AHR, AOC3, APOA2, APP, ARNT2, ATF3, ATF4, ATF6, ATP1A2, ATP1A4, ATP1B1,
ATP1B2, AURKA, BAK1, BARD1, BAX, BCL11A, BCL2, BDKRB2, BHLHA9, BHLHE40, BHLHE41, BIRC5, BMP6, BOK, BUD23, CCDC169-SOHLH2, CD247, CEACAM6, CEACAM8, CFHR5, CHUK, CLU, CREB3L3, CYBA, CYBB,
DDIT3, DGKD, EPAS1, ERBB2, ERBB3, EXT1, EXT2, FBXO7, FMR1, FXR1, FXR2, FZD4, FZD9, GABBR2, GADD45A, GCA, GPHA2, GPHB5, GTF2A1, GTF2A2, HEXA, HIF1A, HIP1, HNF1A, HSF1,
IKBKB, IKBKG, IKZF3, IL12A, IL12B, IRAK1, IRAK2, IRAK3, ITGA3, ITGB1, KATNA1, KATNB1, KCNB1, KCNB2, KCNK1, KCNK12, KCNK13, KCNK16, KCNK17, KCNK2, KCNK3, KCNK5, KCNK9, KRT1, KRT10,
KRT25, LSM5, LSM6, MCL1, MEF2A, MEF2C, METTL3, MIA3, MICU1, MICU2, MICU3, MIGA1, MIGA2, MLXIPL, MTTP, NAE1, NEUROD1, NEUROD2, NFE2L1, NOLC1, NPAS1, NPAS3, NPAS4, NR4A1, NR4A2,
P4HB, PAFAH1B1, PAFAH1B2, PAFAH1B3, PDCD6, PDGFA, PDGFB, PEF1, PGLYRP3, PGLYRP4, PHB1, PHB2, PIK3R2, PML, PPP2CA, PPP2R1A, PRMT5, PSMF1, QTRT1, QTRT2, RALGAPA1, RALGAPA2, RALGAPB, RAN, RCC1,
ROPN1B, RRAGA, RRAGC, RRAGD, RUNX1, SAE1, SDCBP, SDCBP2, SEPHS1, SIM1, SLC3A1, SLC3A2, SLC51A, SLC51B, SLC7A8, SLC7A9, SMC1A, SMC3, SNX1, SNX2, SOHLH1, SRGAP2C, SRI, SUPT4H1, SUPT5H,
TAF1, TAF7, TCF7L1, TCF7L2, TCOF1, TENM1, TENM2, TENM3, TENM4, TFAP2B, TLR4, TLR6, TOP2A, TP53, TPM1, TPM2, TPM4, TRMT112, TUBB2B, UBA2, UBA3, UGT1A1, UGT1A10, UGT1A3, UGT1A4,
UGT1A6, UGT1A7, UGT1A8, UGT1A9, USF1, USF2, VAPA, VAPB, XBP1, YWHAE, YWHAH, ZBTB1, ZHX1, ZHX2, ZHX3, ZNF396, ZNF397
